Structure: R5AR
Species: Caenorhabditis elegans
Database: Alliance of Genome Resources curated wild-type expression
Description: Post-embryonic cell of pedigree V6R.ppppaaaa, male sensory rays, neuron, striated rootlet.
Identifier: WBbt:0004023
Synonyms: lineage name: V6R.ppppaaaa
Parent terms: is a R5A; is a post-embryonic cell; part of ray 5 right

Genes expressed here (27):
- che-2 (WD_REPEATS_REGION domain-containing protein): (Nematoda Life Stage, in situ reporter) PMID:10518500
- ceh-13 (Homeobox protein ceh-13): (Nematoda Life Stage, in situ reporter) PMID:12812794
- eat-4 (Major facilitator superfamily (MFS) profile domain-containing protein;putative vesicular glutamate transporter eat-4): (Nematoda Life Stage, in situ reporter) PMID:33378642
- bbs-1 (BBSome complex member BBS1): (Nematoda Life Stage, in situ reporter) PMID:14520415
- mab-20 (Semaphorin-2A): (Nematoda Life Stage, in situ reporter) PMID:10648234
- gly-2 (Alpha-1,6-mannosylglycoprotein 6-beta-N-acetylglucosaminyltransferase): (Nematoda Life Stage, in situ reporter) PMID:11937505
- osm-5 (Intraflagellar transport protein 88 homolog): (Nematoda Life Stage, in situ reporter) PMID:11290289; (Nematoda Life Stage, immunohistochemistry) PMID:11290289
- arl-13 (ADP-ribosylation factor-like protein 13B): (Nematoda Life Stage, in situ reporter) PMID:15314642
- sop-3 (Mediator complex subunit 1;Mediator of RNA polymerase II transcription subunit 1.1): (Nematoda Life Stage, in situ reporter) PMID:11171401
- mab-3 (Protein male abnormal 3): (Nematoda Life Stage, in situ reporter) PMID:11003845
- unc-130 (Forkhead box protein unc-130): (Nematoda Life Stage, in situ reporter) PMID:11018016
- arl-6 (ADP-ribosylation factor-like protein 6): (Nematoda Life Stage, in situ reporter) PMID:15314642
- mec-6 (Mechanosensory abnormality protein 6): (Nematoda Life Stage, in situ reporter) PMID:12478294
- mab-21 (Protein male abnormal 21): (Nematoda Life Stage, in situ reporter) PMID:11500979
- pkd-2 (Polycystin-2): (Nematoda Life Stage, immunohistochemistry) PMID:11553327; (Nematoda Life Stage, in situ reporter) PMID:11553327; 2 more
- ins-2 (putative insulin-like peptide beta-type 2): (Nematoda Life Stage, in situ reporter) PMID:11274053
- ldb-1 (LIM domain-binding protein 1;LIM interaction domain-containing protein): (Nematoda Life Stage, in situ reporter) PMID:10993673
- che-13 (Intraflagellar transport protein che-13): (Nematoda Life Stage, in situ reporter) PMID:12651157
- bbs-5 (BBSome complex member bbs-5): (Nematoda Life Stage, in situ reporter) PMID:15137946
- eat-20 (Abnormal pharyngeal pumping eat-20): (Nematoda Life Stage, immunohistochemistry) PMID:10655217
- bbs-2 (BBSome complex member bbs-2): (Nematoda Life Stage, in situ reporter) PMID:14520415
- osm-12 (BBSome complex member bbs-7): (Nematoda Life Stage, in situ reporter) PMID:14520415
- bbs-8 (Tetratricopeptide repeat protein 8): (Nematoda Life Stage, in situ reporter) PMID:14520415
- dmd-3 (Doublesex- and mab-3-related transcription factor dmd-3): (Nematoda Life Stage, in situ reporter) PMID:18550714
- mab-23 (DM domain-containing protein mab-23): (Nematoda Life Stage, in situ reporter) PMID:12231628
- cat-2 (Biopterin-dependent aromatic amino acid hydroxylase family profile domain-containing protein;Tyrosine 3-monooxygenase): (Nematoda Life Stage, in situ reporter) PMID:10572056
- lov-1 (Location of vulva defective 1): (Nematoda Life Stage, in situ reporter) PMID:10517638
